15958557-TableS1
Homo sapiens, Harmonizome dataset GeneSigDB Published Gene Signatures

Study: PMID:15958557
Link: http://genesigdb.org/genesigdb/signaturedetail.jsp?signatureId=15958557-TableS1
Set type: PubMedID
Association: gene-PubMedID associations by PubMedID of publication reporting gene signature
Measurement: association by data aggregation

Genes (135):
ACOT1 ACTA1 ADH7 AK1 ANXA8 AQP1 ARHGEF28 BAX BCKDHB BNC1 CAMP CAPG CCK CCL2 CCL7 CCN5 CCNA2 CCNE2 CCNG1 CD24 CD55 CDKN1A CEBPD CETN2 CH25H
CHL1 CLDN1 COL11A1 COL3A1 COL4A5 COL6A3 COL8A1 CP CPT1A CRABP1 CRABP2 CRMP1 CTSK CXCL1 CXCL5 DCK DCTPP1 DKK3 DLK1 EBP EMP2 ENG ENO3 EPHX1 FAS
FLOT1 FOS FOXD1 FOXF1 FUT9 FXYD5 GADD45A GAS6 GHR GJB3 GREM2 GTF2H1 H1-2 H19 HGF HLA-A HOXC9 HP HSD17B7 ID1 IGF1 IGF2 IL1RN IL4R IL6
INHBB ISLR ITM2A JUNB KCTD9 KRT19 LBP LCN2 LHX8 LPL LUM MAN1A1 MKI67 MMP3 NDN NHERF1 NPY1R NSG1 PDLIM3 PEG3 PHLDA1 PLK4 PLSCR1 PLTP POU3F3
PROS1 PTGIS PTGS1 PTGS2 RAD23B RBPJ SAA3P SAP30 SAT1 SC5D SCD SEPTIN4 SERPINE1 SERPINE2 SERPING1 SFRP2 SLC1A4 SLC1A5 SOCS3 SOD2 SOD3 SPP1 SQLE TFPI TFRC
TGFB1 TGFBI THBS2 THRA TMEM176B TNIP1 TOB1 TOP2A TP53 UGCG
